Set: Impaired Granulosa Cell Differentiation MP:0003357
Species: Mus musculus
Database: Enrichr library MGI Mammalian Phenotype Level 4 2024
Set type: genes associated with a phenotype
Resource: http://www.informatics.jax.org/

Genes (9):
CCDC169-SOHLH2, Cebpb, Csf1, Esr1, Foxl2, Ntrk2, Prkaa1, Ptgs2, Wt1
